Organism: Drosophila melanogaster
Source: Alliance of Genome Resources disease annotations
Evidence codes: IEA electronic annotation

Associated genes (1):
- Hsf (Heat shock factor): implicated via orthology, IEA based on HSF4 (Hsa), Hsf4 (Mmu)

Disease: cataract 5 multiple types
A cataract that has material basis in heterozygous mutation in the gene that encodes heat-shock transcription factor-4 (HSF4) on chromosome 16q22.
Identifier: DOID:0110255
Synonyms: CAM; Cataract, Marner Type; CTM; CTRCT5; early onset cataract; HSF4-RELATED DISORDER
Parent terms: is a autosomal dominant disease; is a cataract
